Phenotype: increased filamentous actin level
Species: Schizosaccharomyces pombe
Database: PomBase single-locus phenotype annotations
Description: A cell phenotype in which the amount of filamentous actin measured the cell is higher than normal when the cell is in the vegetative growth phase of the life cycle. The total actin level (globular and filamentous actin) may be normal or abnormal.
Identifier: FYPO:0007462
Synonyms: increased cellular F-actin level; increased cellular filamentous actin level; increased F-actin level; increased filamentous actin level during vegetative growth
Parent terms: is a increased protein level during vegetative growth

Genes whose perturbation gives this phenotype (1):
- smn1 (SMN complex subunit Smn1/Gem1): tdSMN (fusion_or_chimera, Not assayed or wild type, microscopy) PMID:31927482
